Organism: Homo sapiens
Source: miEAA, miRWalk GO mature

microRNAs (7):
hsa-miR-505-3p, hsa-miR-106b-5p, hsa-miR-92b-3p, hsa-miR-24-3p, hsa-miR-744-5p, hsa-miR-615-3p, hsa-miR-92a-3p

microRNA set: GO0038003 opioid receptor signaling pathway
